# hsa-miR-3667-5p

Organism: Homo sapiens
Source: Harmonizome dataset TargetScan Predicted Nonconserved microRNA Targets
Set type: microRNA
Association: target gene-microRNA associations predicted using nonconserved miRNA seed sequences
Measurement: association by computational motif search

Genes (281):
KDM5D, FRRS1, EME1, KIAA0319, CCT6B, RAB25, NTN4, EMC4, RNASE11, OSGEPL1, SPO11, COQ2, CBX3, NEMP1, CDC6, LCT, PNLIPRP3, IL5RA, ZNF718, MEAF6, TRNT1, LRRC8D, FAM234B, SBF2, CLEC4M,
MARCHF3, SPOCK3, CCL16, LURAP1, CUL2, SHC3, AOC3, NTAN1, CARD10, PNMA1, KLF5, NCOR1, FFAR2, MAGEF1, FEZ1, ADIG, NFS1, PAQR7, ZNF671, MYOF, ELAC1, TP53TG3C, CCDC149, TP53TG3B, STAT2,
EFHC1, CYB561D1, ZNF236, FCMR, SPRYD4, PSMD13, CPT1A, CLCN3, RPL13A, ENGASE, SLC4A5, ADAT2, TRIM33, ASB16-AS1, SRPK1, EHHADH, ZNF382, POLR2D, FABP2, PLIN4, KIF19, MKS1, PKP3, PCBD2, COA7,
S100A12, CNKSR2, PAXBP1, SNAPC3, VWA3A, EFHD2, SCUBE2, SYNPO2, SYPL2, TMEM185B, NEBL, RBPJL, GPR65, ATP2B1, AKT3, ADCY3, PPP2R2B, PGAP3, NAGS, DENND2B, PCM1, SLC35F2, HEATR4, GSTA4, TENT2,
SLC12A8, DMBX1, GP1BA, ST18, EFHD1, UQCR10, PDPR, PCDHB16, PRRG1, PLSCR4, DND1, KDM5B, DNASE2B, GRK3, PCNA, MCM4, MCHR1, DSG4, OPHN1, SH3BP2, RNF40, RAB18, HOXA1, COX10, CRLS1,
MGARP, ZBTB1, WASF3, BHLHE22, KCNK2, OSGIN2, DOP1B, DIP2A, MTCH2, GRINA, PCDH15, SLC22A3, LAMTOR3, BUB3, S100A14, GNPNAT1, MSMO1, ERMP1, ICA1L, SOCS5, FCRL5, TSSC4, PRKCA, EPB41L1, MAN1B1,
KLHL32, PRSS23, MATCAP2, FPR3, HAL, TPD52L3, WSCD1, CFTR, C10orf67, IHO1, PITPNM3, MICAL2, CDRT4, TNNI1, MRAP2, LIMK1, TVP23C-CDRT4, OTUD6A, PSMD14, RASL10A, PPARA, CD6, COG2, VPS33A, ARHGEF38,
METTL9, STYX, BTBD1, GXYLT2, CCDC107, CHMP5, SCFD2, RB1, TNN, NKTR, ETV1, SMNDC1, UTP11, BIVM, NEURL1B, PTGER4, GALNT15, RCCD1, POC5, MAP3K3, BIN3, GJA3, OSR2, ELP6, GPRC6A,
MMP2, CASP8, JUP, PTPRK, FASLG, PACSIN2, LINC02693, SMC2, TMED2, EGFL6, SRXN1, METTL8, CNOT6, POLR3K, ADAM11, PHF20L1, PRXL2A, NAV1, MUC15, SETDB1, APP, SNCA, MIP, CBL, TPX2,
CEP68, EPSTI1, RHBDL2, FANCD2, CCL2, PDCL, OSBP2, SLC39A10, CHN2, TPM4, MIA2, ZSCAN2, RBM3, SH3BP5L, ABCA3, SERTAD3, LPIN3, SS18L2, ASB6, TMEM128, RNF150, BEX3, SLC10A7, DDX42, LOC391322,
ASTN2, SLC29A3, CLMP, TNNC2, KBTBD6, PRICKLE1, NOLC1, TMX4, RAB11FIP1, TP53, FNDC3A, BEGAIN, SULT1C2, PRMT2IP, DDX49, OR4N4, JAM3, KICS2, NUMB, PCNP, PFDN5, LPIN2, CD44, RIN2, SPINK6,
CNTF, APTX, SMURF2, LINC02694, CA13, SYTL5

Link: http://www.targetscan.org/cgi-bin/targetscan/vert_70/targetscan.cgi?mirg=hsa-miR-3667-5p
